Organism: Saccharomyces cerevisiae S288C
Source: Gene Ontology annotations
Aspect: biological process
Evidence codes: IDA direct assay; IEA electronic annotation; IGI genetic interaction; IMP mutant phenotype

Genes annotated directly (10):
- CKA1 (casein kinase 2 catalytic subunit CKA1): involved in, IDA PMID:27818142; IEA
- CKA2 (casein kinase 2 catalytic subunit CKA2): involved in, IDA PMID:27818142; IEA
- CKB1 (casein kinase 2 regulatory subunit CKB1): involved in, IDA PMID:27818142; IEA
- CKB2 (casein kinase 2 regulatory subunit CKB2): involved in, IDA PMID:27818142; IEA
- CRF1 (Crf1p): involved in, IEA
- FHL1 (Fhl1p): involved in, IEA
- HMO1 (Hmo1p): involved in, IMP PMID:17875934; IGI with TAF1 PMID:18187511; IGI with SUA7 PMID:18187511; IMP PMID:18187511
- IFH1 (Ifh1p): involved in, IDA PMID:27818142; IEA
- RRP7 (Rrp7p): involved in, IDA PMID:27818142
- UTP22 (rRNA-processing protein UTP22): involved in, IDA PMID:27818142

Complexes and other annotated entities (4):
- CURI complex variant 1: involved in, IDA PMID:27818142
- HDA1 histone deacetylase complex: involved in, IDA PMID:40248913
- CURI complex variant 3: involved in, IDA PMID:27818142
- CURI complex variant 2: involved in, IDA PMID:27818142

Further genes annotated to more specific terms (10):
EUC1, GCN4, GCR1, HOT1, RAP1, GCR2, SCH9, MSN1, SFP1, SRB2

GO term: regulation of ribosomal protein gene transcription by RNA polymerase II
Any process that modulates the frequency, rate or extent of the synthesis of RNA from ribosomal protein genes mediated by RNA polymerase II.
Identifier: GO:0060962
Synonyms: regulation of ribosomal protein gene transcription from RNA polymerase II promoter
Parent terms: is a regulation of transcription by RNA polymerase II
Child terms with annotated genes: negative regulation of ribosomal protein gene transcription by RNA polymerase II (4); positive regulation of ribosomal protein gene transcription by RNA polymerase II (10)
